Organism: Homo sapiens
Source: Harmonizome dataset COSMIC Cell Line Gene CNV Profiles
Set type: cell line
Association: gene-cell line associations by copy number variation of gene across cell lines
Measurement: copy number variation by microarray

Low copy number (2):
SLAIN2, UGT2B28

Gene set: KNS-42
